# hematologic cancer

Organism: Homo sapiens
Source: Rat Genome Database disease ontology annotations
Further genes annotated only to more specific terms: 6122
Evidence codes: IAGP association of genotype and phenotype

An organ system cancer located in the hematological system that is characterized by uncontrolled cellular proliferation in blood, bone marrow and lymph nodes.

Genes annotated directly (3):
- TP53 (tumor protein p53): IAGP PMID:28387921
- ETV6 (ETS variant transcription factor 6): IAGP from ClinVar PMID:15806161; IAGP from ClinVar PMID:25581430
- SLC19A1 (solute carrier family 19 member 1): ameliorates, IAGP PMID:21984221

Identifier: DOID:2531
Synonyms: blood cancer; hematological malignancies; hematological malignancy; hematological tumors; hematologic malignancies; hematologic malignancy
Parent terms: is a organ system cancer; is a Hematologic Neoplasms
Child terms with annotated genes: lymphoma (1786); leukemia (5579); bone marrow cancer (362); histiocytic and dendritic cell cancer (4); central nervous system hematologic cancer (20); myeloid sarcoma (3)
